ligase activity, forming phosphoric ester bonds
Macaca mulatta, Gene Ontology annotations

Catalysis of the joining of two molecules, or two groups within a single molecule, via a phosphoric ester bond, with the concomitant hydrolysis of the diphosphate bond in ATP or a similar triphosphate.

Identifier: GO:0016886
Parent terms: is a ligase activity
Child terms with annotated genes: DNA ligase activity (3); RNA-3'-phosphate cyclase activity (1); RNA ligase activity (3); peptide lactyltransferase (ATP-dependent) activity (2)
Aspect: molecular function
Evidence codes: IEA electronic annotation

Genes annotated directly (1):
- RTCB (RNA 2',3'-cyclic phosphate and 5'-OH ligase): enables, IEA

Further genes annotated to more specific terms (8):
- AARS1 (alanyl-tRNA synthetase 1)
- AARS2 (alanyl-tRNA synthetase 2, mitochondrial)
- LIG1 (DNA ligase 1)
- LIG3 (DNA ligase 3)
- LIG4 (DNA ligase 4)
- RLIG1 (RNA 5'-phosphate and 3'-OH ligase 1)
- RTCA (RNA 3'-terminal phosphate cyclase)
- TSLIG1 (tRNA splicing ligase complex subunit 1)
